Anaphase-promoting complex
Homo sapiens, Harmonizome dataset CORUM Protein Complexes

A ubiquitin ligase complex that degrades mitotic cyclins and anaphase inhibitory protein, thereby triggering sister chromatid separation and exit from mitosis. Substrate recognition by APC occurs through degradation signals, the most common of which is termed the Dbox degradation motif, originally discovered in cyclin B. (Gene Ontology, GO_0005680)

Link: http://mips.helmholtz-muenchen.de/genre/proj/corum/complexdetails.html?id=93
Set type: protein complex
Association: protein-protein complex associations from curated complexes
Measurement: association by literature curation

Genes (10):
- CDC23 (cell division cycle 23)
- ANAPC7 (anaphase promoting complex subunit 7)
- ANAPC1 (anaphase promoting complex subunit 1)
- CDC27 (cell division cycle 27)
- ANAPC5 (anaphase promoting complex subunit 5)
- CCDC27 (coiled-coil domain containing 27)
- ANAPC4 (anaphase promoting complex subunit 4)
- CDC16 (cell division cycle 16)
- ANAPC2 (anaphase promoting complex subunit 2)
- ANAPC10 (anaphase promoting complex subunit 10)
